# DNA repair-dependent chromatin remodeling

Organism: Gallus gallus
Source: Gene Ontology annotations
Aspect: biological process
Evidence codes: IBA biological aspect of ancestor; IEA electronic annotation

A chromatin remodeling process that allows DNA repair enzyme to access genomic DNA and repair DNA lesions.

Genes annotated directly (3):
- HPF1 (histone PARylation factor 1): involved in, IBA; IEA
- TRRAP (transformation/transcription domain associated protein): involved in, IBA
- UIMC1 (ubiquitin interaction motif containing 1): involved in, IBA; IEA

Genes annotated directly: involved in, IEA (14):
CTPS1, PCNA, RNF168, APLF, HDAC3, KDM1A, UBR5, DTX3L, RNF8, BRCC3, SIRT1, EP300, HDGFRP2, PCYT2

Identifier: GO:0140861
Synonyms: DNA damage-dependent chromatin remodelling
Parent terms: is a chromatin remodeling; part of DNA damage response
